Gene list: MEF2A
Organism: Homo sapiens
Source: Harmonizome dataset ChEA Transcription Factor Targets
Set type: transcription factor
Association: target gene-transcription factor associations from low-throughput or high-throughput transcription factor functional studies
Measurement: association by data aggregation
myocyte enhancer factor 2A. The protein encoded by this gene is a DNA-binding transcription factor that activates many muscle-specific, growth factor-induced, and stress-induced genes. The encoded protein can act as a homodimer or as a heterodimer and is involved in several cellular processes, including muscle development, neuronal differentiation, cell growth control, and apoptosis. Defects in this gene could be a cause of autosomal dominant coronary artery disease 1 with myocardial infarction (ADCAD1). Several transcript variants encoding different isoforms have been found for this gene.[provided by RefSeq, Jan 2010] (NCBI Entrez Gene Database, 4205)
Link: http://www.ncbi.nlm.nih.gov/gene/4205

Genes (864):
TRIM41, IGF2BP2, SCRG1, CDK10, PALLD, MAPKAPK5, MAP1LC3B, WSB2, SLX1B, KIAA0513, EN1, POMP, KCNH3, GPR108, OLFML2B, CEP135, TCAM1P, ZFPM1, ARPC4, APLP2, SMC3, PTP4A2, NUCKS1, HERPUD2, CBLL1,
METTL9, CYB561A3, CDKL2, UNC50, EFR3B, PTPRQ, TACC1, SLC48A1, NRDC, U2SURP, CHCHD2, IFT56, LYSMD4, NFAT5, TMEM232, PER2, NAV1, TMEM41B, DHRS3, DYRK1A, BPTF, CSRP3, RBL1, DDX39B, RAB33B,
JAKMIP3, KDSR, TTC29, RPS17, GSE1, TBXAS1, JADE1, NUF2, PPP1R13L, PSMB3, NIP7, ZFP36, ASB8, TP53BP2, RBM34, RPL10A, SLC25A16, UBAP1, CASKIN1, ING1, SCD5, C16orf95, ZC3HAV1L, PLPP3, ADAM9,
KLHL29, PTGES2, PDLIM1, RCAN2, RIOK2, RBM24, ATP10A, MRPL1, DDX18, TYRP1, PEMT, RD3, RASL11B, LRRFIP1, DST, UBE2F, DNMT3A, PTK7, GOT2, BCAP29, TMEM39B, PHLDB2, HES1, WRAP53, C17orf75,
TAS2R1, CLDN23, PCDH7, ITSN2, ORMDL3, ZMIZ1, RPL13, BMPR2, VAPA, HMCN1, AKR1D1, DCUN1D1, TMEM44, SGF29, CACNA2D1, KAT6B, HADHA, HDLBP, DRD3, SRGAP2, MED28, CACNA2D3, METTL8, ST3GAL2, SCYL3,
IDH2, YIPF2, OSGIN1, PARD3, ARHGEF1, PIGL, PDK4, ARID1A, PHLDB1, NOS3, ANAPC5, TRIB2, TBC1D14, FSD2, ADAMTS5, ZNF213, RHOU, GUCY2EP, ADAMTS1, HSD11B2, GRK4, MXD4, HSBP1, G3BP2, CAV1,
PRRX1, DUSP13B, ZRANB3, CHD8, DYM, ULK2, CHPF2, ATG7, NUCLEOLIN, NAP1L4, C8orf76, GLUD1, KANSL3, PIAS3, SLC16A3, CPNE7, RABEP2, ARID1B, PCNX2, DDR2, SLC7A1, MTHFD2L, FIS1, NDNF, ANGPTL6,
CEMIP2, WWP2, CLIP1, GTPBP2, ZDHHC6, CDH16, KLF15, GUCY1A1, UNC5D, PAM, KDM3A, NQO1, ZNF592, OSBPL7, URGCP, EEPD1, ZNF287, P3H2, LGR6, NUP85, RNF44, ZNF143, C16orf46, APOBEC3B, SLC7A7,
PACSIN1, PDP2, B4GALT7, ANXA11, ASAP1, SNRNP27, FANCA, SLC4A1AP, BARHL1, TCF25, GTF2IRD1, CLIC1, FAM89A, PTBP2, MTIF3, ZNF687, DNTTIP2, DDX6, MAPKAPK2, TMEM43, NRAP, SMG9, FAM76B, FAM174A, CDH13,
FBXL9P, PPP2R5A, SLC39A7, PGAP3, PPOX, POGZ, BTG2, ITPR1, CLIC5, EDEM1, TNRC18, SHISA6, BTBD10, TRIQK, TTN, JAM3, FOS, EXOSC4, VPS51, CIBAR2, LARS2, PPP3CB, SLC39A3, IRF8, CYB5B,
CBLB, EEF1D, ZC3H11A, HES7, TMEM183A, MGAT5, CDIPT, B9D2, MPHOSPH6, ANO7, HIRA, ZNF536, TMED5, STIM2, CORIN, USP47, SFI1, MRPL39, NKX2-5, RUVBL1, GADD45B, TOP3A, IRS1, SNX10, JOSD2,
PKIA, RTRAF, RHBDD1, ARL6IP5, KATNAL1, EPB41L5, RBBP8, PUM2, PRKAG3, RHOB, RSL1D1, TSC1, CCNT2, RAB3GAP1, MTMR10, SMIM12, EXOC6, COQ8B, LIMA1, LBH, LSM5, ADD3, KDELR3, FBXO36, RABGAP1L,
CCDC88A, LRP3, SLC12A7, PTRH2, RPE, COL4A4, BCL6, RASGRP3, TOR3A, FOXP1, SLC1A3, ETV1, SNTG2, PSMD4, NSMCE2, TMEM107, MB21D2, QKI, FGF20, KLHL18, BORCS6, ABLIM2, ELK3, POLR3E, PEX3,
WDR75, MITD1, MGAT4A, BMS1, RASL11A, IFT43, CTNNA3, HIRIP3, TNNT2, GHR, NRBF2, MAP4K1, VPS9D1, SIPA1L2, ATP1A1, NCKAP1, SEC22B, GRAP, GLS, TMEM59, LOC100652824, FBXL19, RPL7L1, PPP1CB, TMEM18,
IFIT2, DPAGT1, ZFP90, ANKRD10, STEAP1, AP3M2, RAB10, KCNG4, PSMA6, TIMM29, CRISPLD2, GINS2, MTSS1, TMEM106C, CNN3, LSM4, PGRMC2, POLR2M, SPATA33, INO80E, FBXO31, VDAC3, GRM2, SORBS2, LMOD3,
CAMK2G, SMARCA4, ANKRD1, PLEKHF1, TP53RK, PTN, TRA2A, CAGE1, SPINK4, ZNF646, LTBP1, WBP1L, YWHAH, RFX5, LIFR, PSMF1, UGDH, KCNK1, SOX6, RAB4A, COL28A1, HRH4, STMN2, ORMDL1, SMC6,
FLVCR2, VASN, CLDN12, ANKRD40, SETX, TOGARAM2, PVR, APP, C1QL4, ZBTB32, LYAR, TP53, MAGI1, PLAU, MTUS2, NDUFA12, DOT1L, BARX2, KLHDC1, B3GNT1, NCSTN, SF3B6, TRIM55, AP1S3, TFEB,
ARL8A, APOB, SHROOM3, PIKFYVE, CCNG2, TRAPPC2L, STC1, COL4A3, MRPL11, NDUFAF4, ITGB1, CDK7, CDPF1, DBI, ZNF398, CD47, ZEB2, CAPN9, EIF1AD, NRP2, COL12A1, WDR77, RAI1, ZZZ3, ASPRV1,
ERBB4, ZFAND3, BANP, LMOD1, KIF3C, LPP, NUFIP1, SMARCD3, NT5C1B, SNX17, KIF26B, RNF4, EZH2, MEF2A, SLC35F3, ATXN7L1, CCL20, NDUFAF1, AFAP1, RAB31, ELF1, ANKRD11, RFC4, MED13L, CDH2,
TGFB2, ARL4A, AKR1B1, NFIL3, PSMG3, TMED1, CLMB, MTERF4, SRPK2, PTK2, SLC16A1, SIRT3, TRIM67, RBPMS, CALM3, SEM1, POLN, AGO2, SLBP, KCNE4, RPL29, SOCS1, SGMS1, PRIM2, ASPM,
GTPBP10, TBL1XR1, ABCA3, MPZL1, LRP12, TFB2M, TOMM40, RAB7A, DMAP1, ZNF608, USP2, PSMD5, TMEM128, HSD17B7, HDAC5, TMEM177, SNRPD3, VPS52, NTN1, RAG2, MAP10, SPTBN1, PLEK2, ARMC8, RYR2,
BAMBI, H4C8, ODF1, RBM20, PIGC, WWP1, USP10, DDX1, KDM8, B4GALT3, NRP1, GABARAP, EEF2K, MKI67, DCP1B, GALNS, IER2, DNAJC25, S1PR1, GOLGA4, ANK3, CDT1, MRFAP1, CDH20, PPP1R11,
PBX1, FOXL1, LAMC1, SLC35F5, CCDC110, KATNIP, POLR2J, PIGG, SRRT, LRRC61, CCT8L2, RC3H1, HIVEP1, PRR14L, RBBP5, CALM1, CCSAP, HK2, AUTS2, MRPL34, ATP2A2, SLC18A1, EGLN1, GBE1, JPH3,
VWA8, FXN, DAAM1, LARP4, XPR1, SEC24C, ATF6, MEMO1, BLTP3A, PSMC2, PTPN21, VCL, MAST4, SORCS2, PALM2AKAP2, CA5A, SPHKAP, KCNK9, UFC1, KDM5B, MIGA1, DENND5A, PAFAH2, DCP1A, PDE5A,
RHPN2, ATXN2, STXBP6, MXI1, RINL, SH3GL1, NFASC, PCOLCE, RASGEF1B, KLF7, C3orf38, GRHL1, PRR14, CLASP1, TMEM145, RPS6KA2, MDM4, PRSS23, TTC9C, PRKAG2, PFAS, WEE1, AOPEP, UNC45B, RBMS3,
TEX44, PTPN12, NPAS4, TONSL, CCDC59, LTN1, MRPS25, STIM1, IMMT, KLHDC4, IER5, UTP3, HBP1, XRCC4, CMTM3, IFT70A, PEX1, NT5C2, DENND5B, HS6ST1, HLTF, EHBP1L1, ABCB8, ACTR3, SYPL1,
GALNT2, ADI1, LPAR3, ANKRD13A, RBFOX1, DYSF, PPP1R2, AVL9, GTF2H4, AHSA1, DCAF8, NSUN4, MATCAP1, RRAS2, ZNF76, GLIS2, RXFP1, PHAF1, RNF5, USP30, ATAD2, HNRNPL, LCLAT1, ADK, CBFA2T3,
MAGI3, NTN4, HOMER2, PPP1R15B, DYNC1H1, DRG2, ERGIC1, CIPC, CHD2, PAN2, ADORA3, NEDD4L, ZC3HC1, TUT1, RNASE4, EIF4A2, SLC26A4, SETD6, LRFN3, ETFBKMT, COX4I1, CELF3, OPA1, FAM133B, INHBB,
ANXA10, ATAD2B, TMEM163, RAD54L2, ADAM19, HSP90AB1, COL4A1, BAALC, DNAJC4, KCTD5, XIRP1, CAD, ATXN2L, KCNS2, FYRD1, COMTD1, MRPL28, SPTY2D1, FBXL8, INSIG2, ACTR1A, SLC33A1, MED23, IL17RC, MARCKSL1,
MDC1, SLC16A12, MYH7, PPP1R12B, ELOB, GIN1, TRAM2, PCGF5, SHB, SNTB2, CPD, PGLS, TRMT44, HEMK2, ANKRD23, NOBOX, DNAJB4, PLEKHA6, RAB11FIP3, FRMD6, ALOXE3, NCOA3, KCNIP2, PGBD5, AURKB,
RAB2A, ROR1, RUMY1, OCIAD2, TANGO6, DHX35, KDM4D, TRAP1, SLAIN2, FHL2, OPN3, HSPB6, DLGAP4, TMEM101, SNCAIP, HIPK3, LHFPL6, NINJ2, C16orf90, ASB6, DGKD, SPR, EXOSC6, DUS1L, G2E3,
SLC6A6, IRGM, DUSP29, MYOG, RHEB, SLC7A2, COQ9, WBP4, ZFAND2A, CAPN1, MEAK7, DIRAS1, FAM3C, IL12B, NSL1, KCNH2, PSMD1, TK2, CHIT1, ZCCHC2, SUPT3H, MRPS16, MSRB3, BCKDK, DPY19L4,
GRIA1, NTPCR, CSTF2T, ARHGAP10, COTL1, SWAP70, TSGA13, CREB3L2, DPEP1, ATP2C2, TPRA1, GGN, RSF1, KALRN, PLEKHM3, EIF3G, PDCL3, PKP2, CPPED1, TXNDC11, PDLIM5, ARHGAP5, KHSRP, ERCC1, DNAJC1,
REXO4, ZCCHC14, NOCT, NFIB, GPR22, DAPP1, TACC3, SLC8A1, AKAP6, ZNF503, SEMA4B, CNOT10, ARHGEF7, FAM53A, SGO1, SNRPE, COG2, WFDC1, SLC22A1, TMEM11, HOPX, ECD, CACNB2, SLC44A1, CENPU,
RFX7, FBXL17, MED4, KLF11, SPIRE2, SHISA4, PIK3CG, ADM, CALD1, DISC1, PPP1R14B, GBF1, MARVELD1, RGMA
